Prickle1
Mus musculus, miEAA, miRTarBase mature

microRNAs (2):
- mmu-let-7b-5p
- mmu-miR-34b-5p
